Organism: Homo sapiens
Source: miEAA, NPInter mature

microRNAs (1):
- hsa-miR-1227-3p

microRNA set: TRPM5
